ATP-dependent diacylglycerol kinase activity
Candida tropicalis MYA-3404, Gene Ontology annotations

Catalysis of the reaction: a 1,2-diacyl-sn-glycerol + ATP = a 1,2-diacyl-sn-glycero-3-phosphate + ADP + H+.

Identifier: GO:0004143
Synonyms: diacylglycerol kinase activity (ATP)
Parent terms: is a lipid kinase activity; is a phosphotransferase activity, alcohol group as acceptor
Aspect: molecular function
Evidence codes: IEA electronic annotation

Genes annotated directly (2):
- LCB4 (sphinganine kinase): enables, IEA
- CTRG_00048 (uncharacterized protein): enables, IEA
